PMC5249001 F3
Homo sapiens, Enrichr library PFOCR Pathways 2023

Study: PMC5249001
Set type: genes read from a pathway figure of a published paper
Resource: https://pfocr.wikipathways.org/

Genes (9):
- AURKA (aurora kinase A)
- AURKB (aurora kinase B)
- CASP3 (caspase 3)
- INS (insulin)
- INS2
- IRX2 (iroquois homeobox 2)
- POU4F1 (POU class 4 homeobox 1)
- SPP1 (secreted phosphoprotein 1)
- VEGFA (vascular endothelial growth factor A)
